Gene set: zap
Species: Homo sapiens
Database: Harmonizome dataset GeneRIF Biological Term Annotations
Set type: biological term
Association: gene-biological term associations from literature-supported statements describing functions of genes
Measurement: association by literature curation

Genes (9):
- CCNE1 (cyclin E1)
- PARP12 (poly(ADP-ribose) polymerase family member 12)
- MCL1 (MCL1 apoptosis regulator, BCL2 family member)
- ZC3HAV1 (zinc finger CCCH-type containing, antiviral 1)
- TIPARP (TCDD inducible poly(ADP-ribose) polymerase)
- CD38 (CD38 molecule)
- ZAP70 (zeta chain of T cell receptor associated protein kinase 70)
- IRF3 (interferon regulatory factor 3)
- GSK3B (glycogen synthase kinase 3 beta)
